G56682BC
Homo sapiens, Harmonizome dataset GlyGen Glycosylated Proteins

Link: https://glygen.org/glycan/G56682BC
Set type: glycan
Association: protein-ligand (chemical) associations curated from protein association studies
Measurement: association by literature curation

Genes (14):
- PTPRC (protein tyrosine phosphatase receptor type C)
- IGHA1 (immunoglobulin heavy constant alpha 1)
- CGA (glycoprotein hormones, alpha polypeptide)
- MUC1 (mucin 1, cell surface associated)
- EPO (erythropoietin)
- GYPA (glycophorin A (MNS blood group))
- CGB3 (chorionic gonadotropin subunit beta 3)
- IGHD (immunoglobulin heavy constant delta)
- TNF (tumor necrosis factor)
- IGHV4-39 (immunoglobulin heavy variable 4-39)
- SHBG (sex hormone binding globulin)
- SPN (sialophorin)
- IFNA2 (interferon alpha 2)
- MMP9 (matrix metallopeptidase 9)
